# STX2

Organism: Homo sapiens
Source: miEAA, miRTarBase mature

microRNAs (17):
- hsa-miR-6086
- hsa-miR-181b-5p
- hsa-miR-6516-5p
- hsa-miR-3200-3p
- hsa-miR-6499-3p
- hsa-miR-124-3p
- hsa-miR-181a-5p
- hsa-miR-377-5p
- hsa-miR-1247-3p
- hsa-miR-4487
- hsa-miR-455-3p
- hsa-miR-558
- hsa-miR-181c-5p
- hsa-miR-3160-3p
- hsa-miR-6089
- hsa-miR-181d-5p
- hsa-miR-142-3p
